Irf2bp2 (interferon regulatory factor 2 binding protein 2)
Mus musculus, TransmiR v3, ChIP-seq

Level 1: binding at a predicted promoter (6):
mmu-mir-22, mmu-mir-3473e, mmu-mir-5623, mmu-mir-6236, mmu-mir-6913, mmu-mir-6928

Level 2: binding at a promoter supported by high-throughput data (1):
mmu-mir-21a
